Amphioctopus fangsiao: curated Gene Ontology annotations
Source: UniProt-GOA
Evidence codes: ISS sequence or structural similarity

ATP binding (molecular function, GO:0005524)
- G1ESZ9 (Arginine kinase Oct f 2): enables, ISS

arginine kinase activity (molecular function, GO:0004054)
- G1ESZ9: enables, ISS
